GO term: neurotransmitter receptor transport postsynaptic membrane to endosome
Species: Macaca mulatta
Database: Gene Ontology annotations
Description: Vesicle-mediated transport of a neurotransmitter receptor complex from the postsynaptic membrane to the postsynaptic early endosome.
Identifier: GO:0098968
Parent terms: is a vesicle-mediated transport; is a receptor localization to synapse
Aspect: biological process
Evidence codes: IEA electronic annotation

Genes annotated directly (2):
- MKLN1 (muskelin 1): involved in, IEA
- RAB4A (RAB4A, member RAS oncogene family): involved in, IEA
